Organism: Homo sapiens
Source: DisGeNET, all sources
Class: Anatomical Abnormality

Score 0.1 to 0.3 (23):
- APC (APC regulator of Wnt signaling pathway)
- KRIT1 (KRIT1 ankyrin repeat containing)
- CTNNB1 (catenin beta 1)
- F10 (coagulation factor X)
- FH (fumarate hydratase)
- FOXC2 (forkhead box C2)
- GNAS (GNAS complex locus)
- MYH8 (myosin heavy chain 8)
- NOTCH3 (notch receptor 3)
- PDGFRB (platelet derived growth factor receptor beta)
- PPARG (peroxisome proliferator activated receptor gamma)
- SCN9A (sodium voltage-gated channel alpha subunit 9)
- ELOVL4 (ELOVL fatty acid elongase 4)
- STIM1 (stromal interaction molecule 1)
- WAS (WASP actin nucleation promoting factor)
- CUL4B (cullin 4B)
- KYNU (kynureninase)
- MAPRE2 (microtubule associated protein RP/EB family member 2)
- SPINK5 (serine peptidase inhibitor Kazal type 5)
- TBC1D7 (TBC1 domain family member 7)
- UPF3B (UPF3B regulator of nonsense mediated mRNA decay)
- ORAI1 (ORAI calcium release-activated calcium modulator 1)
- TUBB (tubulin beta class I)

Score below 0.1, mostly text-mined (1):
DCAF6

Disease: Abnormality of the musculature
UMLS: C4021745
